# Perfluorononanoic acid

Organism: Homo sapiens
Source: DSigDB
Evidence: PubChem bioassay activity

Targets (4):
- PPARG (peroxisome proliferator activated receptor gamma)
- NFE2L2 (NFE2 like bZIP transcription factor 2): Potency 6.859 uM; Ratio Potency (uM) 13.6854 uM; Potency 24.3365 uM
- THRB (thyroid hormone receptor beta): Potency 125.893 uM
- ESR1 (estrogen receptor 1): Ratio Potency (uM) 19.4938 uM; Potency 27.5357 uM
